Organism: Homo sapiens
Source: DisGeNET, all sources
Class: Disease or Syndrome

Score 0.3 or more (1):
- ANTXR2 (ANTXR cell adhesion molecule 2)

Score below 0.1, mostly text-mined (19):
MVD CDA IL6 TNF CES2 ENOSF1 CES1 COX8A DPYD EEF1A2 ELN IL2 MTHFR SLC6A4 TYMS VWF SPRY2 MACF1 TSPAN33

Disease: Hyalinosis, Systemic
UMLS: C2745948
